negative regulation of extracellular matrix disassembly
Canis lupus familiaris, Gene Ontology annotations

Any process that decreases the rate, frequency or extent of extracellular matrix disassembly. Extracellular matrix disassembly is a process that results in the breakdown of the extracellular matrix.

Identifier: GO:0010716
Synonyms: down regulation of extracellular matrix disassembly; down-regulation of extracellular matrix disassembly; downregulation of extracellular matrix disassembly; negative regulation of extracellular matrix breakdown; negative regulation of extracellular matrix degradation
Parent terms: is a regulation of extracellular matrix disassembly; is a negative regulation of extracellular matrix organization
Regulates: negatively regulates extracellular matrix disassembly
Aspect: biological process
Evidence codes: IEA electronic annotation

Genes annotated directly (3):
- FAP (fibroblast activation protein alpha): involved in, IEA
- RECK (reversion inducing cysteine rich protein with kazal motifs): involved in, IEA
- TIMP3 (TIMP metallopeptidase inhibitor 3): involved in, IEA
